Organism: Drosophila melanogaster
Source: Alliance of Genome Resources disease annotations
Evidence codes: IEA electronic annotation

Associated genes (1):
- dlt (discs lost): implicated via orthology, IEA based on CDAN1 (Hsa)

Disease: congenital dyserythropoietic anemia type Ia
A congenital dyserythropoietic anemia type I that has material basis in homozygous or compound heterozygous mutation in the CDAN1 gene on chromosome 15q15.2.
Identifier: DOID:0111398
Synonyms: ANEMIA, CONGENITAL DYSERYTHROPOIETIC, TYPE 1A; CDA Ia; CDAN1A; CDAN1-RELATED CONDITION; CDA type Ia
Parent terms: is a autosomal recessive disease; is a congenital dyserythropoietic anemia type I
